trimming of terminal mannose on C branch
Homo sapiens, miEAA, miRPathDB GO Biological process mature

microRNAs (1):
- hsa-miR-125b-5p
